Organism: Mus musculus
Source: Mouse Genome Informatics, Mammalian Phenotype annotations of single-gene genotypes

Genes whose perturbation gives this phenotype (37):
- Timp3 (tissue inhibitor of metalloproteinase 3): Timp3<tm1Osya>/Timp3<tm1Osya> PMID:23524300
- Pde1a (phosphodiesterase 1A, calmodulin-dependent): Pde1a<em1Cjwa>/Pde1a<em1Cjwa> PMID:28750036; Pde1a<em2Cjwa>/Pde1a<em2Cjwa> PMID:28750036
- Clec1b (C-type lectin domain family 1, member b): Clec1b<tm1Lex>/Clec1b<tm1Lex> PMID:20562862
- Ckm (creatine kinase, muscle): Ckm<tm1Bew>/Ckm<tm1Bew> PMID:11978729
- Cyp4a14 (cytochrome P450, family 4, subfamily a, polypeptide 14): Cyp4a14<tm1Jhc>/Cyp4a14<tm1Jhc> PMID:11320253
- Ptger1 (prostaglandin E receptor 1 (subtype EP1)): Ptger1<tm1Jdm>/Ptger1<tm1Jdm> PMID:11160156
- Agt (angiotensinogen): Agt<tm1Afu>/Agt<tm1Afu> PMID:7989296; Agt<tm1Unc>/Agt<+> PMID:7708716; Agt<tm1Unc>/Agt<tm1Unc> PMID:7708716; 1 more
- Cybb (cytochrome b-245, beta polypeptide): Cybb<tm1Din>/Y PMID:11349005; Cybb<tm1Din>/Cybb<tm1Din> PMID:11349005
- Slc12a2 (solute carrier family 12, member 2): Slc12a2<tm1Ges>/Slc12a2<tm1Ges> PMID:10480906
- Ptpn11 (protein tyrosine phosphatase, non-receptor type 11): Ptpn11<tm1.1Ics>/Ptpn11<+> PMID:25288766
- Pparg (peroxisome proliferator activated receptor gamma): Pparg<tm1.1Unc>/Pparg<tm1.1Unc> PMID:19884495; Pparg<tm1.1Unc>/Pparg<+> PMID:19884495
- Rcn2 (reticulocalbin 2): Rcn2<tm1b(KOMP)Wtsi>/Rcn2<tm1b(KOMP)Wtsi> PMID:30943068
- Fbxw7as1 (F-box and WD-40 domain protein 7 antisense transcript 1): Fbxw7as1<tm1Opaz>/Fbxw7as1<+> PMID:16293765
- Irag1 (inositol 1,4,5-triphosphate receptor associated 1): Irag1<tm1Jens>/Irag1<tm1Jens> PMID:15483626
- Tnfrsf1b (tumor necrosis factor receptor superfamily, member 1b): Tnfrsf1b<tm1Imx>/Tnfrsf1b<tm1Imx> PMID:17435079
- Adipoq (adiponectin, C1Q and collagen domain containing): Adipoq<tm1Ish>/Adipoq<tm1Ish> PMID:23684624
- Nox1 (NADPH oxidase 1): Nox1<tm1Cyn>/Y PMID:16246966
- Arhgef12 (Rho guanine nucleotide exchange factor 12): Arhgef12<tm1Soff>/Arhgef12<tm1Soff> PMID:18084302
- Lepr (leptin receptor): Lepr<tm1Mgmj>/Lepr<tm1Mgmj> PMID:17095713; Lepr<db>/Lepr<db> PMID:17095713
- Zfp36 (zinc finger protein 36): Zfp36<tm1Pjb>/Zfp36<tm1Pjb> PMID:24727475
- Bsnd (barttin CLCNK type accessory beta subunit): Bsnd<tm1.1Suc>/Bsnd<tm1.1Suc> PMID:21593186
- Agtr1a (angiotensin II receptor, type 1a): Agtr1a<tm1Unc>/Agtr1a<tm1Unc> PMID:7724593; Agtr1a<tm1Unc>/Agtr1a<+> PMID:7724593
- Atp2a2 (ATPase, Ca++ transporting, cardiac muscle, slow twitch 2): Atp2a2<tm1Ges>/Atp2a2<+> PMID:9891028
- Kcnj1 (potassium inwardly-rectifying channel, subfamily J, member 1): Kcnj1<tm1Ges>/Kcnj1<tm1Ges> PMID:12122007
- Ren1 (renin 1 structural): Ren1<tm3Gom>/Ren1<tm3Gom> PMID:14563659; Ren1<tm1Tkh>/Ren1<tm1Tkh> PMID:15563565; Ren1<tm1Afu>/Ren1<tm1Afu> PMID:10617578; 2 more
- Npr1 (natriuretic peptide receptor 1): Npr1<tm1(Npr1)Unc>/Npr1<+> PMID:9482923; Npr1<tm1(Npr1)Unc>/Npr1<tm1(Npr1)Unc> PMID:9482923
- Spp1 (secreted phosphoprotein 1): Spp1<tm1Blh>/Spp1<tm1Blh> PMID:12714436
- Adra1d (adrenergic receptor, alpha 1d): Adra1d<tm1Gzt>/Adra1d<tm1Gzt> PMID:11901185
- Adra1b (adrenergic receptor, alpha 1b): Adra1b<tm1Cta>/Adra1b<tm1Cta> PMID:15466664
- Arsb (arylsulfatase B): Arsb<tm1Cptr>/Arsb<tm1Cptr> PMID:12904606
- Wnk3 (WNK lysine deficient protein kinase 3): Wnk3<tm1.1Esoh>/Wnk3<tm1.1Esoh> PMID:23213404
- Klf3 (Kruppel-like transcription factor 3 (basic)): Klf3<m1Cmhd>/Klf3<+> PMID:23874215
- Adora3 (adenosine A3 receptor): Adora3<tm1Jbsn>/Adora3<tm1Jbsn> PMID:10699369
- Egln3 (egl-9 family hypoxia-inducible factor 3): Egln3<tm1Pjr>/Egln3<tm1Pjr> PMID:18332118
- Slc12a3 (solute carrier family 12, member 3): Slc12a3<tm1Ges>/Slc12a3<tm1Ges> PMID:9786924
- Adh5 (alcohol dehydrogenase 5 (class III), chi polypeptide): Adh5<tm1Stam>/Adh5<tm1Stam> PMID:14980227
- Wnk1 (WNK lysine deficient protein kinase 1): Wnk1<Gt(OST38262)Lex>/Wnk1<+> PMID:14610273

Further genes annotated to more specific terms (74):
- Abcb10 (ATP-binding cassette, sub-family B member 10)
- Abcb4 (ATP-binding cassette, sub-family B member 4)
- Abcc9 (ATP-binding cassette, sub-family C member 9)
- Ace (angiotensin I converting enzyme)
- Ace2 (angiotensin converting enzyme 2)
- Acta2 (actin alpha 2, smooth muscle, aorta)
- Adra1a (adrenergic receptor, alpha 1a)
- Adrb2 (adrenergic receptor, beta 2)
- Alpk3 (alpha-kinase 3)
- Asnsd1 (asparagine synthetase domain containing 1)
- Atp6ap2 (ATPase, H+ transporting, lysosomal accessory protein 2)
- Avpr1a (arginine vasopressin receptor 1A)
- Bmal1 (basic helix-loop-helix ARNT like 1)
- Calca (calcitonin/calcitonin-related polypeptide, alpha)
- Ckmt2 (creatine kinase, mitochondrial 2)
- Clcnkb (chloride channel, voltage-sensitive Kb)
- Cnnm2 (cyclin M2)
- Cyp11b2 (cytochrome P450, family 11, subfamily b, polypeptide 2)
- Cyp19a1 (cytochrome P450, family 19, subfamily a, polypeptide 1)
- Dclre1c (DNA cross-link repair 1C)
- Ddc (dopa decarboxylase)
- Dnm1l (dynamin 1-like)
- Drd3 (dopamine receptor D3)
- Dusp1 (dual specificity phosphatase 1)
- Ephx2 (epoxide hydrolase 2, cytoplasmic)
- Fgf2 (fibroblast growth factor 2)
- Ghr (growth hormone receptor)
- Gja5 (gap junction protein, alpha 5)
- Gla (galactosidase, alpha)
- Gm12610 (predicted gene 12610)
- Gpsm1 (G-protein signalling modulator 1 (AGS3-like, C. elegans))
- Hcrt (hypocretin)
- Ighmbp2 (immunoglobulin mu DNA binding protein 2)
- Il10 (interleukin 10)
- Kcnj8 (potassium inwardly-rectifying channel, subfamily J, member 8)
- Lep (leptin)
- Mir145a (microRNA 145a)
- Mirc32
- Myh11 (myosin, heavy polypeptide 11, smooth muscle)
- Nlrp6 (NLR family, pyrin domain containing 6)
- Nos1 (nitric oxide synthase 1, neuronal)
- Nos2 (nitric oxide synthase 2, inducible)
- Npas2 (neuronal PAS domain protein 2)
- Npr3 (natriuretic peptide receptor 3)
- Or51e1 (olfactory receptor family 51 subfamily E member 1)
- Oxsr1 (oxidative-stress responsive 1)
- Oxt (oxytocin)
- Pcsk1 (proprotein convertase subtilisin/kexin type 1)
- Pdc (phosducin)
- Phex (phosphate regulating endopeptidase homolog, X-linked)
- Ppara (peroxisome proliferator activated receptor alpha)
- Ppp1r14a (protein phosphatase 1, regulatory inhibitor subunit 14A)
- Ptger2 (prostaglandin E receptor 2 (subtype EP2))
- Ptprc (protein tyrosine phosphatase receptor type C)
- Rgs5 (regulator of G-protein signaling 5)
- Rgsc1051
- Rgsc1120
- Rgsc1158
- Rgsc569
- Rgsc676
- Rgsc709
- Rgsc970
- Rgsc995
- Rora (RAR-related orphan receptor alpha)
- Slc12a1 (solute carrier family 12, member 1)
- Slc39a8 (solute carrier family 39 (metal ion transporter), member 8)
- Slc9a3 (solute carrier family 9 (sodium/hydrogen exchanger), member 3)
- Stk39 (serine/threonine kinase 39)
- Thra (thyroid hormone receptor alpha)
- Umod (uromodulin)
- Vdr (vitamin D (1,25-dihydroxyvitamin D3) receptor)
- Vim (vimentin)
- Wnk4 (WNK lysine deficient protein kinase 4)
- Wrn (Werner syndrome RecQ like helicase)

Phenotype: decreased systemic arterial blood pressure
decreased tension of the blood within the systemic arteries
Identifier: MP:0002843
Synonyms: low blood pressure; reduced blood pressure
Parent terms: is a abnormal systemic arterial blood pressure
Child terms with annotated genes: hypotension (35); decreased mean systemic arterial blood pressure (24); decreased systemic arterial diastolic blood pressure (10); decreased systemic arterial systolic blood pressure (44)
